# GOMF_IGM_BINDING

Organism: Mus musculus
Source: MSigDB 2026.2.Mm, GO molecular function

IgM binding

Members (11):
Lilra6, Pirb, Pira2, C1qa, Fcmr, Pira13, Cd300lg, Fcamr, Pira12, C1qc, C1qb

Exact source: GO:0001791
